# decreased mammary gland tumor incidence

Organism: Mus musculus
Source: Mouse Genome Informatics, Mammalian Phenotype annotations of single-gene genotypes

less than the expected number of neoplasms in the mammary gland, usually in the form of a distinct mass, in a specific population in a given time period

Genes whose perturbation gives this phenotype (1):
- Cat (catalase): Cat<b>/Cat<b> PMID:642030

Identifier: MP:0010269
Synonyms: decreased mammary gland tumour incidence; decreased susceptibility to mammary neoplasm; decreased susceptibility to mammary tumor; decreased susceptibility to mammary tumour; increased resistance to mammary neoplasm; increased resistance to mammary tumor
Parent terms: is a abnormal mammary gland morphology; is a decreased gland tumor incidence; is a decreased integument system tumor incidence
